Organism: Mus musculus (genes given as human orthologs)
Source: Harmonizome dataset MPO Gene-Phenotype Associations
Set type: phenotype
Association: gene-phenotype associations from phenotyping studies of knockout mice
Measurement: association by various assays depending on phenotype

Genes (7):
ABCG1, GFI1, HHEX, INPP5D, SENP1, SH2B3, TET2

Set: abnormal monocyte differentiation
atypical production of or inability to produce the large, phagocytic mononuclear leukocytes produced in the vertebrate bone marrow and released into the blood (Mammalian Phenotype Ontology, MP_0008112)
Link: http://www.informatics.jax.org/searches/Phat.cgi?id=MP:0008112
